Organism: Arabidopsis thaliana
Source: Gene Ontology annotations
Aspect: biological process
Evidence codes: IEA electronic annotation

Genes annotated directly (1):
- PMT5 (polyol/monosaccharide transporter 5): involved in, IEA

GO term: sorbitol transmembrane transport
The directed movement of sorbitol across a membrane. Sorbitol, also known as glucitol, is the hexitol derived by the reduction of the aldehyde group of glucose.
Identifier: GO:0015795
Synonyms: glucitol transport
Parent terms: is a polyol transmembrane transport; is a carbohydrate transmembrane transport
